Organism: Mus musculus
Source: miEAA, GO Annotations indirect mature

microRNAs (5):
mmu-miR-15a-5p, mmu-miR-761, mmu-miR-214-3p, mmu-let-7b-5p, mmu-miR-181a-5p

microRNA set: arylesterase activity (GO:0004064)
